Organism: Homo sapiens
Source: Harmonizome dataset GO Biological Process Annotations 2023
Set type: biological process
Association: gene-biological process associations from curated gene annotations
Measurement: association by literature curation

Genes (32):
- ACTC1 (actin alpha cardiac muscle 1)
- ANKRD1 (ankyrin repeat domain 1)
- BMP10 (bone morphogenetic protein 10)
- BMP2 (bone morphogenetic protein 2)
- ENG (endoglin)
- FGFR2 (fibroblast growth factor receptor 2)
- FKBP1A (FKBP prolyl isomerase 1A)
- HAND1 (heart and neural crest derivatives expressed 1)
- ISL1 (ISL LIM homeobox 1)
- MYBPC3 (myosin binding protein C3)
- MYH6 (myosin heavy chain 6)
- MYH7 (myosin heavy chain 7)
- MYL2 (myosin light chain 2)
- MYL3 (myosin light chain 3)
- MYLK2 (myosin light chain kinase 2)
- NKX2-5 (NK2 homeobox 5)
- NOG (noggin)
- NOTCH1 (notch receptor 1)
- PKP2 (plakophilin 2)
- PROX1 (prospero homeobox 1)
- S1PR1 (sphingosine-1-phosphate receptor 1)
- SMAD7 (SMAD family member 7)
- TBX20 (T-box transcription factor 20)
- TCAP (titin-cap)
- TGFB1 (transforming growth factor beta 1)
- TGFBR3 (transforming growth factor beta receptor 3)
- TNNC1 (troponin C1, slow skeletal and cardiac type)
- TNNI3 (troponin I3, cardiac type)
- TNNT2 (troponin T2, cardiac type)
- TPM1 (tropomyosin 1)
- TTN (titin)
- ZFPM1 (zinc finger protein, FOG family member 1)

Gene list: cardiac muscle tissue morphogenesis
The process in which the anatomical structures of cardiac muscle tissue are generated and organized. (Gene Ontology, GO_0055008)
Link: http://amigo.geneontology.org/amigo/term/GO_0055008
